Organism: Mus musculus
Source: miEAA, GO Annotations indirect mature

microRNAs (31):
mmu-miR-324-3p, mmu-miR-3473a, mmu-miR-467g, mmu-miR-882, mmu-miR-7a-1-3p, mmu-miR-223-3p, mmu-miR-741-3p, mmu-miR-466a-3p, mmu-miR-297b-3p, mmu-miR-7a-2-3p, mmu-miR-3086-3p, mmu-miR-136-5p, mmu-miR-466f-3p, mmu-miR-466e-3p, mmu-miR-146b-5p, mmu-miR-669f-3p, mmu-miR-362-5p, mmu-miR-669m-3p, mmu-miR-467f, mmu-miR-466d-3p, mmu-miR-5125, mmu-miR-203-3p, mmu-miR-297a-5p, mmu-miR-466n-3p, mmu-miR-692,
mmu-miR-124-3p, mmu-miR-425-5p, mmu-miR-181a-5p, mmu-miR-9-5p, mmu-miR-876-5p, mmu-miR-185-5p

microRNA set: cellular response to carbohydrate stimulus (GO:0071322)
